AKAP4 (Homo sapiens): relations recorded in MSigDB transcription factor motif sets

AKAP4 has its expression controlled by NF1; SMAD4.